Set: Inh L1-5 Vip Linc01013 (id:292)
Species: Homo sapiens
Database: Enrichr library HuBMAP ASCT plus B augmented w RNAseq Coexpression
Set type: marker genes of a cell type
Resource: https://hubmapconsortium.github.io/ccf-asct-reporter/

Genes (100):
- ABI2 (abl interactor 2)
- ADCYAP1R1 (ADCYAP receptor type I)
- ADGRB3 (adhesion G protein-coupled receptor B3)
- ADGRL3 (adhesion G protein-coupled receptor L3)
- ANK2 (ankyrin 2)
- ARNT2 (aryl hydrocarbon receptor nuclear translocator 2)
- ASTN1 (astrotactin 1)
- ASXL3 (ASXL transcriptional regulator 3)
- ATRNL1 (attractin like 1)
- BRINP1 (BMP/retinoic acid inducible neural specific 1)
- C11orf87 (chromosome 11 open reading frame 87)
- CACNA2D1 (calcium voltage-gated channel auxiliary subunit alpha2delta 1)
- CADPS (calcium dependent secretion activator)
- CDR1 (cerebellar degeneration related 1)
- CLVS2 (clavesin 2)
- CNTN1 (contactin 1)
- CNTN2 (contactin 2)
- CRMP1 (collapsin response mediator protein 1)
- CSRNP3 (cysteine and serine rich nuclear protein 3)
- CTNNA2 (catenin alpha 2)
- DACH2 (dachshund family transcription factor 2)
- DCLK1 (doublecortin like kinase 1)
- DCX (doublecortin)
- DENND2A (DENN domain containing 2A)
- EFR3B (EFR3 homolog B)
- ELAVL2 (ELAV like RNA binding protein 2)
- ERC2 (ELKS/RAB6-interacting/CAST family member 2)
- FAM171B (family with sequence similarity 171 member B)
- FARP1 (FERM, ARH/RhoGEF and pleckstrin domain protein 1)
- FAT3 (FAT atypical cadherin 3)
- FAXC (failed axon connections homolog, metaxin like GST domain containing)
- FIGN (fidgetin, microtubule severing factor)
- FMN2 (formin 2)
- GAP43 (growth associated protein 43)
- GPR173 (G protein-coupled receptor 173)
- GRIA1 (glutamate ionotropic receptor AMPA type subunit 1)
- GRIA2 (glutamate ionotropic receptor AMPA type subunit 2)
- GRIA4 (glutamate ionotropic receptor AMPA type subunit 4)
- GRID2 (glutamate ionotropic receptor delta type subunit 2)
- GRIK2 (glutamate ionotropic receptor kainate type subunit 2)
- GUCY1A2 (guanylate cyclase 1 soluble subunit alpha 2)
- IL17RD (interleukin 17 receptor D)
- ITSN1 (intersectin 1)
- KCND2 (potassium voltage-gated channel subfamily D member 2)
- KCTD16 (potassium channel tetramerization domain containing 16)
- KIF1B (kinesin family member 1B)
- LMO3 (LIM domain only 3)
- LRFN5 (leucine rich repeat and fibronectin type III domain containing 5)
- LRRC49 (leucine rich repeat containing 49)
- LRRC4C (leucine rich repeat containing 4C)
- LSAMP (limbic system associated membrane protein)
- MAGI2 (membrane associated guanylate kinase, WW and PDZ domain containing 2)
- MAP1B (microtubule associated protein 1B)
- MAP2 (microtubule associated protein 2)
- MAPK10 (mitogen-activated protein kinase 10)
- MMP16 (matrix metallopeptidase 16)
- NFASC (neurofascin)
- NLGN1 (neuroligin 1)
- NMNAT2 (nicotinamide nucleotide adenylyltransferase 2)
- NOVA1 (NOVA alternative splicing regulator 1)
- NPAS3 (neuronal PAS domain protein 3)
- NRXN1 (neurexin 1)
- NRXN3 (neurexin 3)
- NTM (neurotrimin)
- NTRK3 (neurotrophic receptor tyrosine kinase 3)
- OPCML (opioid binding protein/cell adhesion molecule like)
- PAK3 (p21 (RAC1) activated kinase 3)
- PAK5 (p21 (RAC1) activated kinase 5)
- PCDH19 (protocadherin 19)
- PCLO (piccolo presynaptic cytomatrix protein)
- PLEKHA5 (pleckstrin homology domain containing A5)
- PLPPR4 (phospholipid phosphatase related 4)
- PPFIA2 (PPFI scaffold protein A2)
- RIMS2 (regulating synaptic membrane exocytosis 2)
- RNF150 (ring finger protein 150)
- ROBO2 (roundabout guidance receptor 2)
- RUNX1T1 (RUNX1 partner transcriptional co-repressor 1)
- SCHIP1 (schwannomin interacting protein 1)
- SCN3B (sodium voltage-gated channel beta subunit 3)
- SEMA6D (semaphorin 6D)
- SLC17A6 (solute carrier family 17 member 6)
- SLC35F1 (solute carrier family 35 member F1)
- SLITRK1 (SLIT and NTRK like family member 1)
- SNAP91 (synaptosome associated protein 91)
- SRGAP1 (SLIT-ROBO Rho GTPase activating protein 1)
- ST8SIA3 (ST8 alpha-N-acetyl-neuraminide alpha-2,8-sialyltransferase 3)
- STMN2 (stathmin 2)
- SYT1 (synaptotagmin 1)
- TENM3 (teneurin transmembrane protein 3)
- TENM4 (teneurin transmembrane protein 4)
- THSD7B (thrombospondin type 1 domain containing 7B)
- TMEM132B (transmembrane protein 132B)
- TMEM196 (transmembrane protein 196)
- TMEM35A (transmembrane protein 35A)
- TRPM3 (transient receptor potential cation channel subfamily M member 3)
- TTLL7 (tubulin tyrosine ligase like 7)
- UNC5D (unc-5 netrin receptor D)
- UNC79 (unc-79 subunit of NALCN channel complex)
- WNK3 (WNK lysine deficient protein kinase 3)
- ZNF462 (zinc finger protein 462)
